# lactate dehydrogenase activity

Organism: Escherichia coli K-12
Source: Gene Ontology annotations
Aspect: molecular function
Evidence codes: IEA electronic annotation

Catalysis of the reaction: lactate + NAD+ = H+ + NADH + pyruvate.

Genes annotated directly (1):
- lldD (L-lactate dehydrogenase): enables, IEA

Further genes annotated to more specific terms (10):
ydiJ glcF glcD glcE ykgF ykgG ygcU ldhA dld ykgE

Identifier: GO:0004457
Parent terms: is a oxidoreductase activity, acting on CH-OH group of donors
Child terms with annotated genes: D-lactate dehydrogenase activity (7); L-lactate dehydrogenase activity (4)
